Organism: Homo sapiens
Source: Rat Genome Database disease ontology annotations
Evidence codes: IAGP association of genotype and phenotype

Genes annotated directly (1):
- PLA2G6 (phospholipase A2 group VI): IAGP from ClinVar PMID:16783378

Disease: Karak Syndrome
Identifier: DOID:9004320
Parent terms: is a syndrome; is a neuroaxonal dystrophy
